pulmonary fibrosis and/or bone marrow failure, Telomere-related, 1
Homo sapiens, GenCC gene-disease validity submissions

Identifier: MONDO:0013878

Genes (1):
- TERT (telomerase reverse transcriptase): definitive (autosomal dominant, Ambry Genetics); strong (autosomal dominant, Labcorp Genetics (formerly Invitae)) PMID:17460043 PMID:21543794; strong (autosomal dominant, PanelApp Australia) PMID:15814878 PMID:16247010
